CAAX-protein geranylgeranyltransferase complex
Homo sapiens, Gene Ontology annotations

A heterodimeric enzyme, composed of an alpha and a beta subunit. Participates in the post-translational C-terminal modification of several small GTPases, allowing their targeting to the membrane.

Identifier: GO:0005953
Parent terms: is a intracellular protein-containing complex; is a transferase complex
Aspect: cellular component
Evidence codes: IBA biological aspect of ancestor; IDA direct assay; IEA electronic annotation; IPI physical interaction; TAS traceable author statement

Genes annotated directly (2):
- FNTA (farnesyltransferase, CAAX box, subunit alpha): part of, IDA PMID:16893176; IPI PMID:8106351; IBA
- PGGT1B (protein geranylgeranyltransferase type I subunit beta): part of, IDA PMID:16893176; IPI PMID:8106351; TAS PMID:8106351; IEA; 1 more
